phytosteroid biosynthetic process (GO:0016129)
Saccharomyces cerevisiae, YeastEnrichr library GO Biological Process 2018

Set type: genes annotated to a Gene Ontology biological process

Genes (24):
- ERG1 (squalene monooxygenase)
- ERG10 (acetyl-CoA C-acetyltransferase)
- ERG11 (sterol 14-demethylase)
- ERG12 (mevalonate kinase)
- ERG13 (hydroxymethylglutaryl-CoA synthase)
- ERG2 (C-8 sterol isomerase ERG2)
- ERG20 (bifunctional (2E,6E)-farnesyl diphosphate synthase/dimethylallyltranstransferase)
- ERG24 (delta(14)-sterol reductase)
- ERG25 (methylsterol monooxygenase)
- ERG26 (sterol-4-alpha-carboxylate 3-dehydrogenase (decarboxylating))
- ERG27 (3-keto-steroid reductase)
- ERG28 (Erg28p)
- ERG29 (Erg29p)
- ERG3 (C-5 sterol desaturase)
- ERG4 (delta(24(24(1)))-sterol reductase)
- ERG5 (C-22 sterol desaturase)
- ERG6 (sterol 24-C-methyltransferase)
- ERG7 (lanosterol synthase ERG7)
- ERG8 (phosphomevalonate kinase)
- ERG9 (bifunctional farnesyl-diphosphate farnesyltransferase/squalene synthase)
- HMG1 (hydroxymethylglutaryl-CoA reductase (NADPH) HMG1)
- HMG2 (hydroxymethylglutaryl-CoA reductase (NADPH) HMG2)
- MCR1 (cytochrome-b5 reductase)
- NCP1 (NADPH--hemoprotein reductase)
